Set: GOBP_NEGATIVE_REGULATION_OF_MYELOID_LEUKOCYTE_MEDIATED_IMMUNITY
Species: Homo sapiens
Database: MSigDB 2026.2.Hs, GO biological process
Description: negative regulation of myeloid leukocyte mediated immunity
Exact source: GO:0002887

Members (7):
CCR2, CD300A, CD84, CX3CR1, FCGR2B, LGALS9, SPI1
